Organism: Homo sapiens
Source: Harmonizome dataset GO Biological Process Annotations 2015
Set type: biological process

Genes (100):
- IRF7 (interferon regulatory factor 7)
- CEBPB (CCAAT enhancer binding protein beta)
- IL5 (interleukin 5)
- ZNF675 (zinc finger protein 675)
- ZFPM1 (zinc finger protein, FOG family member 1)
- MAFB (MAF bZIP transcription factor B)
- CREB1 (cAMP responsive element binding protein 1)
- FSHB (follicle stimulating hormone subunit beta)
- ID2 (inhibitor of DNA binding 2)
- IKZF1 (IKAROS family zinc finger 1)
- TMEM64 (transmembrane protein 64)
- ASXL2 (ASXL transcriptional regulator 2)
- ESRRA (estrogen related receptor alpha)
- LYN (LYN proto-oncogene, Src family tyrosine kinase)
- RUNX1 (RUNX family transcription factor 1)
- TFE3 (transcription factor binding to IGHM enhancer 3)
- TRAF6 (TNF receptor associated factor 6)
- MYC (MYC proto-oncogene, bHLH transcription factor)
- CSF1 (colony stimulating factor 1)
- CTNNB1 (catenin beta 1)
- CUL4A (cullin 4A)
- CAMK4 (calcium/calmodulin dependent protein kinase IV)
- FSHR (follicle stimulating hormone receptor)
- LTF (lactotransferrin)
- RB1 (RB transcriptional corepressor 1)
- PRKCA (protein kinase C alpha)
- GNAS (GNAS complex locus)
- GPR55 (G protein-coupled receptor 55)
- TNF (tumor necrosis factor)
- BGLAP (bone gamma-carboxyglutamate protein)
- FSTL3 (follistatin like 3)
- OGT (O-linked N-acetylglucosamine (GlcNAc) transferase)
- ZBTB46 (zinc finger and BTB domain containing 46)
- CTNNBIP1 (catenin beta interacting protein 1)
- TESC (tescalcin)
- PRXL2A (peroxiredoxin like 2A)
- KLF10 (KLF transcription factor 10)
- NDFIP1 (Nedd4 family interacting protein 1)
- SIGLEC15 (sialic acid binding Ig like lectin 15)
- GATA2 (GATA binding protein 2)
- TAL1 (TAL bHLH transcription factor 1, erythroid differentiation factor)
- PF4 (platelet factor 4)
- CCL3 (C-C motif chemokine ligand 3)
- RASSF2 (Ras association domain family member 2)
- INPP4B (inositol polyphosphate-4-phosphatase type II B)
- TLR4 (toll like receptor 4)
- SFRP1 (secreted frizzled related protein 1)
- ADIPOQ (adiponectin, C1Q and collagen domain containing)
- TYROBP (transmembrane immune signaling adaptor TYROBP)
- HAX1 (HCLS1 associated protein X-1)
- KITLG (KIT ligand)
- RARA (retinoic acid receptor alpha)
- GPR68 (G protein-coupled receptor 68)
- CARTPT (CART prepropeptide)
- IL12B (interleukin 12B)
- PIK3R1 (phosphoinositide-3-kinase regulatory subunit 1)
- LOC102725035 (leukocyte immunoglobulin-like receptor subfamily B member 3)
- THOC5 (THO complex subunit 5)
- PTPN2 (protein tyrosine phosphatase non-receptor type 2)
- RIPK1 (receptor interacting serine/threonine kinase 1)
- KMT2E (lysine methyltransferase 2E (inactive))
- JUN (Jun proto-oncogene, AP-1 transcription factor subunit)
- FOS (Fos proto-oncogene, AP-1 transcription factor subunit)
- CD101 (CD101 molecule)
- LILRB1 (leukocyte immunoglobulin like receptor B1)
- IL4 (interleukin 4)
- INHA (inhibin subunit alpha)
- STAT5A (signal transducer and activator of transcription 5A)
- C1QC (complement C1q C chain)
- APCS (amyloid P component, serum)
- INHBA (inhibin subunit beta A)
- IFNG (interferon gamma)
- LIF (LIF interleukin 6 family cytokine)
- CA2 (carbonic anhydrase 2)
- HOXA7 (homeobox A7)
- TNFSF11 (TNF superfamily member 11)
- TLR3 (toll like receptor 3)
- IL34 (interleukin 34)
- FOXP1 (forkhead box P1)
- MITF (melanocyte inducing transcription factor)
- DCSTAMP (dendrocyte expressed seven transmembrane protein)
- APC (APC regulator of Wnt signaling pathway)
- IL23A (interleukin 23 subunit alpha)
- IL23R (interleukin 23 receptor)
- PPARGC1B (PPARG coactivator 1 beta)
- FADD (Fas associated via death domain)
- ACIN1 (apoptotic chromatin condensation inducer 1)
- LILRB4 (leukocyte immunoglobulin like receptor B4)
- OCSTAMP (osteoclast stimulatory transmembrane protein)
- CCR1 (C-C motif chemokine receptor 1)
- CASP8 (caspase 8)
- LEF1 (lymphoid enhancer binding factor 1)
- TOB2 (transducer of ERBB2, 2)
- IL3 (interleukin 3)
- LRRC17 (leucine rich repeat containing 17)
- IL20 (interleukin 20)
- MTOR (mechanistic target of rapamycin kinase)
- ATP6AP1 (ATPase H+ transporting accessory protein 1)
- IL17A (interleukin 17A)
- NF1 (neurofibromin 1)

Gene set: regulation of myeloid leukocyte differentiation
Any process that modulates the frequency, rate, or extent of myeloid leukocyte differentiation. (Gene Ontology, GO_0002761)
Link: http://amigo.geneontology.org/amigo/term/GO:0002761
